Ferguson-Smith tumor
Danio rerio, Alliance of Genome Resources disease annotations

Identifier: DOID:5585
Synonyms: epithelioma, self-healing squamous, 1; ESS1; familial keratoacanthoma; Ferguson-Smith type epithelioma; MSSE; multiple self-healing epithelioma of Ferguson-Smith
Parent terms: is a keratoacanthoma
Evidence codes: IEA electronic annotation

Associated genes (2):
- tgfbr1a (transforming growth factor, beta receptor 1 a): implicated via orthology, IEA based on TGFBR1 (Hsa)
- tgfbr1b (transforming growth factor, beta receptor 1 b): implicated via orthology, IEA based on TGFBR1 (Hsa)
